# GOBP_NEUTROPHIL_EXTRAVASATION

Organism: Homo sapiens
Source: MSigDB 2026.2.Hs, GO biological process

neutrophil extravasation

Members (11):
RIPOR2, XG, MDK, PIK3CG, PRTN3, CD177, PIK3CD, JAML, PECAM1, ADAM8, CD99

Exact source: GO:0072672
